Category: Cytoskeleton: paxillin
Species: Caenorhabditis elegans
Database: WormCat

Genes (5):
F33D11.1, C34B2.4, unc-95, Y1A5A.1, C26C6.6
